Organism: Homo sapiens
Source: Enrichr library BioPlex 2017
Set type: proteins that physically interact with the named protein or belong to its complex
Resource: http://bioplex.hms.harvard.edu/

Genes (12):
BSG, CCDC22, COMMD1, COMMD10, COMMD2, COMMD3, COMMD4, COMMD6, COMMD8, DENND10, HDAC11, VPS29

Set: C16orf62
